# negative regulation of binding of sperm to zona pellucida

Organism: Canis lupus familiaris
Source: Gene Ontology annotations
Aspect: biological process
Evidence codes: IEA electronic annotation

Any process that stops, prevents or reduces the frequency, rate or extent of binding of sperm to the zona pellucida.

Genes annotated directly (2):
- ASTL (astacin like metalloendopeptidase): involved in, IEA
- ZP4 (zona pellucida glycoprotein 4): involved in, IEA

Identifier: GO:2000360
Parent terms: is a negative regulation of cellular process; is a negative regulation of reproductive process; is a regulation of binding of sperm to zona pellucida
Regulates: negatively regulates binding of sperm to zona pellucida
